Organism: Homo sapiens
Source: DoRothEA
Confidence scale: A (highest, curated) to E (lowest, predicted from motifs or co-expression)

Confidence C, positive mode of regulation (40):
TRIB3, PIP4K2A, ARID1A, CHST11, ZEB2, PTK2B, OSBPL3, NEK6, ZFYVE28, ERC1, TET3, LYN, PTPRJ, FYB1, PREX1, KCNAB2, GRAP2, ITPR1, STK10, PRKCB, ARHGAP18, TNFAIP8, KDM2B, NABP1, IQGAP2,
CDYL, SMOX, WNT5B, SAMSN1, SUSD1, PIK3AP1, ELF4, SMAP2, PLB1, IL10RA, MAD1L1, ST6GAL1, CYRIB, DOCK11, ATP8B4

Transcription factor: IKZF1 (IKAROS family zinc finger 1)
